GO term: protein phosphatase activator activity
Species: Macaca mulatta
Database: Gene Ontology annotations
Description: Binds to and increases the activity of a protein phosphatase.
Identifier: GO:0072542
Parent terms: is a phosphatase activator activity; is a protein phosphatase regulator activity
Child terms with annotated genes: protein tyrosine phosphatase activator activity (4)
Aspect: molecular function
Evidence codes: IBA biological aspect of ancestor; IEA electronic annotation

Genes annotated directly (1):
- PPP2R5A (protein phosphatase 2 regulatory subunit B'alpha): enables, IBA | contributes to, IEA

Genes annotated directly: enables, IEA (10):
AMBRA1 B3GAT3 CALM1 CALM2 CALM3 GNA12 HSP90AB1 PHACTR4 PPP1R15A VRK3

Genes annotated directly: enables, IBA (8):
A0A5F7ZSY3 F6PNW7 PPP2R5B PPP2R5C PPP2R5D PPP4R3A PPP4R3B TIPRL

Further genes annotated to more specific terms (4):
- IGFBP3 (insulin like growth factor binding protein 3)
- PTPA (protein phosphatase 2 phosphatase activator)
- CD33 (CD33 molecule)
- VCAN (versican)
